M2 Macrophage Lung Human
Homo sapiens, Enrichr library CellMarker 2024

Set type: marker genes of a cell type
Resource: http://bio-bigdata.hrbmu.edu.cn/CellMarker/

Genes (33):
- ARG1 (arginase 1)
- CCL13 (C-C motif chemokine ligand 13)
- CCL17 (C-C motif chemokine ligand 17)
- CCL18 (C-C motif chemokine ligand 18)
- CCL22 (C-C motif chemokine ligand 22)
- CCL4 (C-C motif chemokine ligand 4)
- CD163 (CD163 molecule)
- CD209 (CD209 molecule)
- CD68 (CD68 molecule)
- FCGR3A (Fc gamma receptor IIIa)
- FN1 (fibronectin 1)
- IL10 (interleukin 10)
- IL4R (interleukin 4 receptor)
- IL7R (interleukin 7 receptor)
- IRF4 (interferon regulatory factor 4)
- MARCO (macrophage receptor with collagenous structure)
- MERTK (MER proto-oncogene, tyrosine kinase)
- MMP12 (matrix metallopeptidase 12)
- MMP19 (matrix metallopeptidase 19)
- MMP7 (matrix metallopeptidase 7)
- MMP9 (matrix metallopeptidase 9)
- MRC1 (mannose receptor C-type 1)
- MSR1 (macrophage scavenger receptor 1)
- PPARG (peroxisome proliferator activated receptor gamma)
- SOCS3 (suppressor of cytokine signaling 3)
- STAB1 (stabilin 1)
- STAT6 (signal transducer and activator of transcription 6)
- TGFB1 (transforming growth factor beta 1)
- TGFB2 (transforming growth factor beta 2)
- TGFB3 (transforming growth factor beta 3)
- TGM2 (transglutaminase 2)
- TREM2 (triggering receptor expressed on myeloid cells 2)
- VEGFA (vascular endothelial growth factor A)
